Organism: Xenopus laevis
Source: Gene Ontology annotations
Aspect: biological process
Evidence codes: IEA electronic annotation; ISS sequence or structural similarity

Genes annotated directly (1):
- stat3.L (signal transducer and activator of transcription 3 gene 1 L homeolog): acts upstream of or within, ISS

Genes annotated directly: acts upstream of or within, IEA (4):
- jak1.L (Janus kinase 1 (a protein tyrosine kinase) L homeolog)
- jak1.S (Janus kinase 1 (a protein tyrosine kinase) S homeolog)
- jak2.L (Janus kinase 2 (a protein tyrosine kinase) L homeolog)
- tyk2.L (tyrosine kinase 2 L homeolog)

GO term: growth hormone receptor signaling pathway via JAK-STAT
The process in which STAT proteins (Signal Transducers and Activators of Transcription) are activated by members of the JAK (janus activated kinase) family of tyrosine kinases, following the binding of physiological ligands to the growth hormone receptor. Once activated, STATs dimerize and translocate to the nucleus and modulate the expression of target genes.
Identifier: GO:0060397
Synonyms: JAK-STAT cascade involved in growth hormone signalling pathway
Parent terms: is a growth hormone receptor signaling pathway
